# proximal/distal axis specification

Organism: Canis lupus familiaris
Source: Gene Ontology annotations
Aspect: biological process
Evidence codes: IEA electronic annotation

The establishment, maintenance and elaboration of the proximal/distal axis. The proximal/distal axis is defined by a line that runs from main body (proximal end) of an organism outward (distal end).

Genes annotated directly (1):
- SIX3 (SIX homeobox 3): involved in, IEA

Identifier: GO:0009946
Synonyms: proximodistal axis specification
Parent terms: is a axis specification; part of proximal/distal pattern formation
